increased respiration
Mus musculus, Mouse Genome Informatics, Mammalian Phenotype annotations of single-gene genotypes

increase in the movement of gases into and out of the lung

Identifier: MP:0014275
Synonyms: enhanced respiration
Parent terms: is a abnormal respiration

Genes whose perturbation gives this phenotype (1):
- Adamts7 (ADAM metallopeptidase with thrombospondin type 1 motif 7): Adamts7<tm1a(KOMP)Wtsi>/Adamts7<tm1a(KOMP)Wtsi> PMID:25712208
